# double-strand break repair via homologous recombination (GO:0000724)

Organism: Caenorhabditis elegans
Source: WormEnrichr library GO Biological Process AutoRIF Predicted zscore
Set type: genes predicted for the term from their co-expression with genes already linked to it

Genes (200):
abi-1, aka-1, alg-5, ani-2, apc-10, ari-1.4, asps-1, B0001.2, B0261.7, bath-15, bath-2, bath-27, bath-30, brf-1, C08F8.3, C13G5.2, C16C8.12, C16C8.4, C17G10.1, C27D8.4, C27D9.1, C28A5.1, C30G12.6, C50B6.3, C50E3.5,
C55B7.11, cdc-25.1, cec-10, cep-1, cey-3, cosa-1, cpb-3, ctnb-1, cyb-2.2, daf-18, deps-1, drp-1, drsh-1, dsb-2, dscc-1, duo-1, duo-3, dut-1, dvc-1, edc-3, egg-3, ego-1, eri-1, exo-1, F02E8.4,
F07H5.10, F23D12.2, F26A1.1, F26G1.1, F30F8.1, F33G12.3, F40F8.11, F41G3.6, F44B9.8, F46B6.5, F48A11.4, F55A11.4, F56C9.3, F59A3.12, fan-1, fbf-1, fbxa-206, fem-3, fsn-1, gei-14, gld-3, glp-1, gna-2, gon-14, gon-4,
gphr-1, gras-1, H04D03.2, H31G24.3, har-2, herd-1, heri-1, hil-4, him-17, hira-1, hop-1, hpo-40, hpr-17, hrpk-2, htp-3, ima-1, ima-2, ints-2, ints-7, inx-14, inx-22, K09E3.7, K12D12.5, klc-1, klp-19,
lotr-1, mbtr-1, meg-2, meg-4, memi-1, memi-2, mex-5, mex-6, mina-1, mip-1, mip-2, mre-11, msh-6, mut-7, nefr-1, nfx-1, nish-1, nos-1, npp-10, ntl-2.2, nxf-2, oops-1, orc-1, orc-4, pash-1,
pgap-1, pgs-1, pid-5, plk-1, pold-1, polq-1, puf-5, puf-6, puf-7, R05H10.3, R06C7.2, R07B7.2, R119.1, rad-54.L, rcor-1, rev-3, rmh-1, rpap-2, rtel-1, scc-1, set-24, skpt-1, skr-17, slfl-3, smc-5,
smc-6, snpc-1.2, snpc-4, spd-2, spd-5, spn-4, sun-1, swah-1, syp-5, T05F1.2, T10E9.2, T12C9.7, T13F2.6, T22D1.5, T24D1.2, tbc-2, tbp-1, tcab-1, tdpt-1, trcs-1, ufd-3, ulp-5, usip-1, usp-46, vps-39,
W02D9.4, W03C9.2, W05F2.6, W06B4.1, wago-1, wee-1.3, wrn-1, xnd-1, Y110A7A.15, Y18D10A.11, Y24F12A.1, Y43E12A.3, Y47G6A.25, Y57A10A.5, Y97E10AR.4, ythc-2, zif-1, zim-2, zim-3, zipt-7.1, ZK616.5, ZK973.1, ztf-1, ztf-8, zyg-11
